Organism: Schizosaccharomyces pombe
Source: Gene Ontology annotations
Aspect: cellular component
Evidence codes: EXP inferred from experiment; HDA high-throughput direct assay; IBA biological aspect of ancestor; IDA direct assay; IEA electronic annotation; IMP mutant phenotype

Genes annotated directly (17):
- mcp1 (protein mcp1): is active in, HDA (existence overlaps mitotic cell cycle phase) PMID:22146723
- dis1: is active in, IDA (existence overlaps mitotic interphase) PMID:11369198; IDA (existence overlaps mitotic interphase) PMID:21151990 | located in, IEA
- klp3 (kinesin-like protein Klp3): is active in, IDA PMID:10641037 | part of, IDA PMID:10641037
- klp2: is active in, IDA (existence overlaps mitotic interphase) PMID:21151990
- peg1 (CLASP family microtubule-associated protein): is active in, IBA
- alp14: is active in, IDA (existence overlaps mitotic interphase) PMID:11432827 | located in, IEA
- dhc1: is active in, IBA
- alp7 (kinetochore-associated protein Alp7): is active in, IDA (existence overlaps mitotic interphase) PMID:14742702
- ase1: is active in, IDA (existence overlaps mitotic interphase) PMID:21151990
- tip1 (CLIP170 family protein Tip1): is active in, EXP (existence overlaps mitotic G2 phase) PMID:11950884
- ssm4 (dynactin microtubule-binding subunit, p150-Glued Ssm4): is active in, IDA PMID:15509865; IDA PMID:9167972
- tea1 (cell end marker Tea1): is active in, EXP (existence overlaps mitotic G2 phase) PMID:11950884
- mmb1: is active in, IDA (existence overlaps mitotic interphase) PMID:21856157; HDA (existence overlaps mitotic cell cycle phase) PMID:22146723
- mto2 (gamma tubulin complex linker Mto2): is active in, IDA (existence overlaps mitotic interphase) PMID:15800064
- tea2: is active in, IDA (existence overlaps mitotic interphase) PMID:11018050
- mal3 (microtubule-binding protein Mal3): is active in, IDA PMID:16394105; IDA (existence overlaps mitotic interphase) PMID:30973898; IDA (existence overlaps mitotic interphase) PMID:9348288; IBA
- nda3 (beta-1 tubulin): is active in, IMP PMID:2211869

Further genes annotated to more specific terms (8):
rsp1, klp6, klp5, dam1, dli1, atb2, nda2, tea4

GO term: cytoplasmic microtubule
Any microtubule in the cytoplasm of a cell.
Identifier: GO:0005881
Parent terms: is a microtubule; part of cytoplasm
Child terms with annotated genes: astral microtubule (10); cortical microtubule (12); cytoplasmic microtubule minus-end (1); cytoplasmic microtubule plus-end (12)
